Organism: Homo sapiens
Source: miEAA, GO Annotations indirect mature

microRNAs (25):
- hsa-let-7b-5p
- hsa-miR-1-3p
- hsa-miR-1304-3p
- hsa-miR-137-3p
- hsa-miR-143-3p
- hsa-miR-193b-5p
- hsa-miR-22-3p
- hsa-miR-221-3p
- hsa-miR-24-3p
- hsa-miR-26b-5p
- hsa-miR-3170
- hsa-miR-326
- hsa-miR-330-5p
- hsa-miR-342-3p
- hsa-miR-34a-5p
- hsa-miR-4284
- hsa-miR-4667-5p
- hsa-miR-4700-5p
- hsa-miR-4772-3p
- hsa-miR-542-3p
- hsa-miR-637
- hsa-miR-6855-5p
- hsa-miR-6890-3p
- hsa-miR-7155-5p
- hsa-miR-8089

microRNA set: negative regulation of striated muscle cell apoptotic process (GO:0010664)
